Organism: Homo sapiens
Source: Harmonizome dataset GeneSigDB Published Gene Signatures
Set type: PubMedID
Association: gene-PubMedID associations by PubMedID of publication reporting gene signature
Measurement: association by data aggregation

Genes (10):
LGR5, IGF2, CLTC, CHST2, CTNS, PTPRM, RXRA, AGAP1, TRAF3IP2, LHFPL2

Set: 12086872-Table12e
Study: PMID:12086872
Link: http://genesigdb.org/genesigdb/signaturedetail.jsp?signatureId=12086872-Table12e
